Organism: Mus musculus
Source: Mouse Genome Informatics, Mammalian Phenotype annotations of single-gene genotypes

Genes whose perturbation gives this phenotype (20):
- Ccdc39 (coiled-coil domain containing 39): Ccdc39<prh>/Ccdc39<prh> PMID:29317443
- Dnaaf2 (dynein, axonemal assembly factor 2): Dnaaf2<tm1.1Mkis>/Dnaaf2<tm1.1Mkis> PMID:23525783
- Pdcd6ip (programmed cell death 6 interacting protein): Pdcd6ip<tm1.2Adz>/Pdcd6ip<tm1.2Adz> PMID:27336173
- Pfdn5 (prefoldin 5): Pfdn5<nmf5a>/Pfdn5<nmf5a> PMID:20956523
- Ccp110 (centriolar coiled coil protein 110): Ccp110<tm1.2Asw>/Ccp110<tm1.2Asw> PMID:26965371
- Cfap70 (cilia and flagella associated protein 70): Cfap70<em1Chnsr>/Cfap70<em1Chnsr> PMID:37352829
- Dnaaf5 (dynein, axonemal assembly factor 5): Dnaaf5<em1Slb>/Dnaaf5<em1Slb> PMID:37104040; Dnaaf5<em1Slb>/Dnaaf5<em2Slb> PMID:37104040
- Hydin (HYDIN, axonemal central pair apparatus protein): Hydin<hy3-Tg(Bdnf)459Ove>/Hydin<hy3-Tg(Bdnf)459Ove> PMID:18250199
- Arl6 (ADP-ribosylation factor-like 6): Arl6<tm2Vcs>/Arl6<tm2Vcs> PMID:22139371
- Ak9 (adenylate kinase 9): Ak9<em1Mdj>/Ak9<em1Mdj> PMID:38100419
- Col18a1 (collagen, type XVIII, alpha 1): Col18a1<tm1Hms>/Col18a1<tm1Hms> PMID:15254016
- Kif6 (kinesin family member 6): Kif6<em1Rgray>/Kif6<em1Rgray> PMID:30475797
- Tmem67 (transmembrane protein 67): Tmem67<tm1Dgen>/Tmem67<tm1Dgen> PMID:23283079
- Jhy (junctional cadherin complex regulator): Jhy<Tg(Dlk1-lacZ)#aJvs>/Jhy<Tg(Dlk1-lacZ)#aJvs> PMID:23906841
- Ulk4 (unc-51-like kinase 4): Ulk4<tm1a(KOMP)Wtsi>/Ulk4<tm1a(KOMP)Wtsi> PMID:27445138
- Rsph9 (radial spoke head 9 homolog (Chlamydomonas)): Rsph9<em1Jwji>/Rsph9<em1Jwji> PMID:32709945
- Bbs7 (Bardet-Biedl syndrome 7): Bbs7<tm1Vcs>/Bbs7<tm1Vcs> PMID:23572516
- Mcidas (multiciliate differentiation and DNA synthesis associated cell cycle protein): Mcidas<em1Sroy>/Mcidas<em1Sroy> PMID:30877126
- Zmynd10 (zinc finger, MYND domain containing 10): Zmynd10<tm1(KOMP)Wtsi>/Zmynd10<tm1(KOMP)Wtsi> PMID:29601588
- Rfx4 (regulatory factor X, 4 (influences HLA class II expression)): Rfx4<m269Asp>/Rfx4<m269Asp> PMID:19887680

Further genes annotated to more specific terms (10):
Ccdc88c, Cep55, Cetn2, Cfap54, Cwh43, Foxj1, Gmnc, Hoatz, Kif19a, Trip6

Phenotype: abnormal brain ependyma motile cilium morphology
any structural anomaly of the tiny, motile hair-like projections from the epithelial cells that line the ventricles in the brain, which beat in concert and to move cerebrospinal fluid
Identifier: MP:0011056
Synonyms: abnormal brain ependyma motile cilia morphology
Parent terms: is a abnormal brain ependyma morphology; is a abnormal ependyma motile cilium morphology
Child terms with annotated genes: abnormal brain ependyma motile cilium location or orientation (5); decreased brain ependyma motile cilium length (6); increased brain ependyma motile cilium length (2); decreased brain ependyma motile cilium number (11)
